# PD228967

Organism: Homo sapiens
Source: Probes & Drugs

Targets (8):
- GAA (alpha glucosidase): biochemical pActivity 4.55
- HTT (huntingtin): biochemical pActivity 4.45
- KMT2A (lysine methyltransferase 2A): biochemical pActivity 5.05
- LMNA (lamin A/C): biochemical pActivity 4.6
- MAPT (microtubule associated protein tau): biochemical pActivity 4.88
- MEN1 (menin 1): biochemical pActivity 5.05
- POLB (DNA polymerase beta): biochemical pActivity 6.85
- TP53 (tumor protein p53): biochemical pActivity 4.78
